arterial endothelial cell fate commitment
Rattus norvegicus, Gene Ontology annotations

The commitment of a cell to an arterial endothelial cell fate and its capacity to differentiate into an arterial endothelial cell.

Identifier: GO:0060844
Parent terms: is a blood vessel endothelial cell fate commitment; part of arterial endothelial cell differentiation
Child terms with annotated genes: Notch signaling pathway involved in arterial endothelial cell fate commitment (1)
Aspect: biological process
Evidence codes: ISO sequence orthology

Genes annotated directly (1):
- Rbpj (recombination signal binding protein for immunoglobulin kappa J region): involved in, ISO

Further genes annotated to more specific terms (1):
Dll1
